Gene set: Meningioma, benign, no ICD-O subtype
Species: Homo sapiens
Database: Enrichr library DisGeNET
Set type: genes associated with a disease
Resource: https://www.disgenet.org

Genes (240):
ABCB1, ABCC1, ACKR3, ACP1, AIP, AKT1, ALOX5, ANG, ANPEP, AP1B1, AP2B1, APC, AQP5, ARHGAP24, ARMC5, ATM, BAP1, BCL2, BCL6, BICRA, BMP4, BRCA2, BRIP1, C4BPA, CADM1,
CASP3, CASP8, CBS, CCK, CCKAR, CCKBR, CCL2, CCN2, CCND1, CCR6, CD163, CD274, CD34, CD6, CD68, CD70, CD9, CDC50B, CDH1, CDKN2A, CDKN2B, CETN2, CETN3, CHEK2, CKS2,
CMM, CSF3, CST3, CSTB, CTAG1A, CTAG1B, CTSB, CTSL, CXADR, CXCL12, CXCL16, CXCR4, CXCR6, CYP1B1, CYP2D6, CYP4F3, DAPK1, DCX, DEFA5, DLC1, DNMT1, DOT1L, DRD1, EBI3, EDN1,
EGF, EGFL6, EIF4A2, EIF4E, EIF4G1, ELAVL1, EPB41L3, EPHA8, EPO, ERCC2, ERCC4, ESR1, ETV6, FCER1G, FGFR1, FGFR3, FGFR4, FOS, GFAP, GNRH1, GPX1, GRB2, GSTM1, GSTM3, GSTT1,
HES1, HLA-A, HLA-DQB1, HLA-DRB1, HMGN5, HOXA3, HOXA7, HOXA9, HOXA@, HPGDS, HTC2, IFNA2, IGF1R, IGF2, IGFBP7, IL18R1, IL6, JAK1, KMT2A, KRAS, LARGE1, LEPR, MAK16, MAPK3, MB,
MDK, MDM2, MDM4, MEG3, MEN1, MGMT, MIA2, MIB1, MIR145, MIR190A, MIR200A, MIR205, MIR21, MIR219A1, MIR29C, MIR335, MIR34A, MKI67, MLLT10, MMP2, MMP9, MSC, MSH3, MT-CO1, MT-CO2,
MTHFR, MTOR, MTRR, MUTYH, MYC, MYCN, NAT2, NBN, NDRG2, NF1, NF2, NFKB1, NOS1, NR3C1, ODC1, OGA, OGN, OPHN1, PCNA, PDGFA, PDGFB, PGR, PLA2G1B, PLAU, PLAUR,
PLB1, PLG, PNO1, PPARA, PR@, PRAP1, PRELP, PRKCD, PRLR, PTBP1, PTEN, PTGDS, PTGER4, PTGS1, PTGS2, PTPRJ, RAC1, RALBP1, RASSF1, RB1, RBM45, RBMS3, RUNX3, SESN2, SFRP1,
SGK1, SLC3A2, SMAD1, SMAD4, SOAT1, SOD3, SOSTDC1, SP100, SPARC, SPP1, SRRM2, SST, STAT3, TAT, TCHP, TCN2, TERT, TGFB1, TGM2, TIMP1, TIMP2, TIMP3, TLR4, TNC, TNKS,
TP53, TP73, TSC1, TXNDC16, VDAC2, VEGFA, VHL, WNK2, WRN, WT1, XDH, XRCC1, XRCC3, YAP1, YWHAZ
